# USP6

Organism: Homo sapiens
Source: miEAA, miRTarBase mature

microRNAs (3):
- hsa-miR-26b-5p
- hsa-miR-10b-5p
- hsa-miR-423-5p
